# SPP382

Organism: Saccharomyces cerevisiae
Source: YeastEnrichr library PPI Hubs BioGRID 2018
Set type: interaction partners of the named gene

Genes (67):
LEA1 CWC2 PFD1 GZF3 NTC20 COIL SQS1 NTR2 RPL4A RRP5 PET123 BRE1 SMD3 PRP19 ECM2 PRP45 CLF1 PUF3 CEF1 MID2 CEP70 BRR2 CTF19 CWC23 CDC40
PRP43 ADA2 SYF1 SSA1 NEJ1 ATG17 CTK1 DAM1 SSB1 IKZF3 SNU114 CCDC67 BTN2 SMX2 PCF11 CCR4 PRP46 SMX3 ISY1 RPL14A MBIP RKM1 PRP8 ERV1 SNX4
YJU2 SDO1 SNX3 SYF2 SPP382 HSK3 SMC1 DAL80 CBC2 LIF1 SNT309 CDC27 SWC7 SKO1 SMB1 CEP55 PSMC5
